Organism: Rattus norvegicus
Source: miEAA, GO Annotations indirect mature

microRNAs (6):
rno-miR-26b-5p, rno-miR-322-5p, rno-miR-34a-5p, rno-miR-16-5p, rno-miR-378a-5p, rno-miR-378a-3p

microRNA set: endoplasmic reticulum unfolded protein response (GO:0030968)
